ZNF689 (zinc finger protein 689)
Homo sapiens, ChEA3 tissue library, liver

Content: genes co-expressed with the factor in samples of this tissue

Co-expressed genes (300):
KIRREL2 RPL39P31 RDM1 RP6-159A1.2 ANKRD26P3 LRRC34 RP4-592A1.2 RPS29P26 ELOCP15 ELOCP8 RP11-250H24.6 CTC-273B12.7 RP11-472E5.3 RP11-679I18.4 B3GNTL1P2 TAAR8 NTAN1P2 RP11-396C23.3 TMPPE XXYAC-YRM2136_A.2 COX5BP2 SP4 ABC7-42391500H16.4 RP11-613C6.4 SNHG28
PANK2 AC007000.10 RP11-341B24.3 NCAPGP1 ZMYND19P1 TAS1R1 LRIF1 MTND4P15 PHOSPHO2 TTC27 FKBPL FGFBP3 CACNG5 WASH4P ZNF350 ANAPC1 SLC2A3P4 SEC14L1P1 RP11-526D8.11 ZBTB6 ZNF398 CCNJP2 THADA VN1R2 BOLA3P1
RP11-677M14.6 ZNF879 HMGB1P14 RPL31P58 COX19 RAD51AP2 EIF3C POLR1A WWP2 RTEL1P1 FAM120AOS THAP2 C20orf173 WDCP RP5-1147A1.2 GPHA2 AC005682.6 SUPT3H NALF2 TEC KNOP1P1 GPATCH3 RP1-13D10.2 MAPKAPK3 RSL24D1P6
PRR3 TEKT1 RP11-484D2.3 KATNBL1P2 EPPIN-WFDC6 ZW10 ITPRIPL1 CHRNG KLHL11 ZC3H4 PACC1 RAD51B POLHP1 SPDYE6 ZNF79 TATDN2P2 RP11-1319K7.1 RP11-195E2.2 ZNF71 RP1-138B7.4 TRMO RP4-595K12.2 CNN2P6 RP11-430L17.1 IPO4
ZNF490 EPOP AC113404.1 FXNP2 KLF4P1 FEM1A LARP1P1 ZSCAN12 ARL17B CFTRP1 NUCLEOLINP1 NUTM2G ZNF543 JRKL GUF1 METTL8 TAS2R43 STK32C AC073063.10 KATNB1 RP11-299J3.6 DCLRE1B RP11-329J18.4 OGFOD1 TCEA1P2
CTCF RNF216 ZNF317 RP11-511H9.3 SLC30A6 GHC-210E9.2 RP4-593M8.1 CLP1 KRTAP10-10 NSFP1 CTC-461H2.2 ZNF699 EIPR1 GS1-124K5.12 RP11-337A23.5 HNRNPA1P59 SNX18P3 CTA-292E10.7 RP5-966M1.5 ENOX2 AC005042.2 CYCSP52 TTI1 HARBI1 INTS2
OTOS NLE1 RP1-180M12.1 RP11-213G2.3 CLCN4 AC231657.1 GTF3C2 KLHL18 ZNF484 RP4-800G7.3 GSPT1 HMGB3P9 SART3 SLX4 CRKL CTC-370J7.1 AC004893.10 SLC1A4 SHLD1 RP11-173G21.1 CRACDL PIGHP1 SPDYE22P ALYREF TUBB8P1
RP11-501C14.7 METAP1D ASF1A RBL1 BNIP3P40 PDSS1P1 MAK RIMBP3 GDAP1L1 SPRTN C1orf74 PALB2 IGF2BP1 AC090945.1 RP1-39G22.4 DPY19L2P3 TIGD3 NECAP1P2 BEND3 LRR1 RP13-1056D16.2 RP11-438J1.1 ST3GAL2 LYAR IGBP1P1
ZNF317P1 UGGT1 OR2K2 RP11-212D19.4 CD2BP2 SNX18P12 FBXO45 RBM15 RP11-674I16.1 HNRNPA1P49 UBN1 ANO7 AC013429.5 DAZ2 HSPA8P15 HMGB3P21 PRMT3 RP11-493E3.1 ZNF8-ERVK3-1 ABHD17AP3 HES6 KIF24 MTND3P23 AC244489.1 RAB39B
CPLANE2 EIF1AD ZNF619 CCDC15 KCNV2 RPS10-NUDT3 SP5 C20orf204 ZNF777 CATSPER2P1 PRPF40A KLHL23 AC004381.6 C8orf44-SGK3 URB2 RNF34 NOL6 PRADC1P1 FTLP8 PAICSP1 RALY TOP3A MTND4LP9 TUBB4BP2 CNOT10
PCNA USB1 CH507-9B2.5 PMS1 CTAGE9 RP11-12J10.3 ZSCAN25 MTFR2 BICD2 E2F6 UTP14A AK3P3 ETAA1 EIF4EP1 CHST10 TBC1D19 LIN28B RPL23AP23 GPR141 STAM AL365181.1 RIMKLBP2 RP11-829H16.5 CTD-2522E6.4 NUCLEOLIN
NDUFB8P2 NAGPA AC068134.10 POLE2 MED20 POLR3E FCGR1BP TNNI3 AC007899.3 JARID2 GOLGA2P10 DPY19L2 PPIAP20 LRRC46 RP11-278C7.2 BYSL ZNF408 AC096921.2 RHOQP1 SUMO2P8 NPAT RNF152P1 FASTKD5 RAD54L RNF144A
